Set: PMC1479345__F4
Species: Homo sapiens
Database: Harmonizome dataset PFOCR Pathway Figure Associations 2024
Description: Pathway analysis (Pathway Figure Optical Character Recognition, )
Study: PMC1479345
Link: https://pfocr.wikipathways.org/figures/PMC1479345__F4.html
Set type: pathway
Association: protein-pathway associations extracted from figures in published literature
Measurement: association by literature curation

Genes (17):
- BTK (Bruton tyrosine kinase)
- IGHMBP2 (immunoglobulin mu DNA binding protein 2)
- ABCE1 (ATP binding cassette subfamily E member 1)
- ELN (elastin)
- HGF (hepatocyte growth factor)
- BMP2 (bone morphogenetic protein 2)
- FABP5 (fatty acid binding protein 5)
- JUN (Jun proto-oncogene, AP-1 transcription factor subunit)
- SNCA (synuclein alpha)
- DUSP9 (dual specificity phosphatase 9)
- PCK1 (phosphoenolpyruvate carboxykinase 1)
- HOXA13 (homeobox A13)
- HPX (hemopexin)
- GNAT1 (G protein subunit alpha transducin 1)
- TPSAB1 (tryptase alpha/beta 1)
- IKBKB (inhibitor of nuclear factor kappa B kinase subunit beta)
- LEP (leptin)
